Phenotype: chemical compound accumulation: decreased (glycine)
Species: Saccharomyces cerevisiae S288C
Database: Saccharomyces Genome Database phenotype annotations
Parent terms: is a chemical compound accumulation: decreased

Genes whose perturbation gives this phenotype (12):
- GAL11 (Gal11p): null, systematic mutation set PMID:27693354
- SHM1 (glycine hydroxymethyltransferase SHM1): null, classical genetics, glycine content reduced by 50% PMID:26821380
- BAT1 (branched-chain-amino-acid transaminase BAT1): null, classical genetics, minimal, reduction in the intracellular levels of glycine PMID:37497662
- FMP30 (N-acetylphosphatidylethanolamine-hydrolyzing phospholipase D): null, systematic mutation set PMID:20610602
- FUI1 (uridine permease): null, systematic mutation set PMID:27693354
- YBR197C (uncharacterized protein): null, systematic mutation set PMID:27693354
- YPL229W (uncharacterized protein): null, systematic mutation set PMID:27693354
- PLB3 (lysophospholipase): null, systematic mutation set PMID:20610602
- GLY1 (threonine aldolase GLY1): null, classical genetics, glycine content reduced by 90% PMID:26821380
- GDE1 (glycerophosphocholine phosphodiesterase): null, systematic mutation set PMID:20610602
- SHM2 (glycine hydroxymethyltransferase SHM2): null, classical genetics, glycine content reduced by 50% PMID:26821380
- HEM25 (Hem25p): null, classical genetics, intramitochondrial glycine levels decreased by ~70% relative to wt PMID:27476175
